Organism: Gallus gallus
Source: Gene Ontology annotations
Aspect: biological process
Evidence codes: IBA biological aspect of ancestor; IEA electronic annotation; ISO sequence orthology; ISS sequence or structural similarity

Genes annotated directly (4):
- FZD4 (frizzled class receptor 4): involved in, ISO PMID:11044615
- A0A8V0YX67: involved in, IEA; IBA
- RIPOR2 (RHO family interacting cell polarization regulator 2): involved in, ISS
- PCDH15 (protocadherin related 15): involved in, IEA; IBA

Genes annotated directly: involved in, IEA (30):
- ATP6V0A4 (ATPase H+ transporting V0 subunit a4)
- ATP8B1 (ATPase phospholipid transporting 8B1)
- BSND (Bartter syndrome, infantile, with sensorineural deafness (Barttin))
- CACNA1D (calcium voltage-gated channel subunit alpha1 D)
- CDC14A (cell division cycle 14A)
- CDC14B (cell division cycle 14B)
- CEMIP (cell migration inducing hyaluronan binding protein)
- CLRN2 (clarin 2)
- CLRN3 (clarin 3)
- COL1A1 (collagen type I alpha 1 chain)
- CRYM (crystallin mu)
- DCDC2 (doublecortin domain containing 2)
- EPS8L2 (EPS8 like 2)
- GRM7 (glutamate metabotropic receptor 7)
- GRXCR1 (glutaredoxin and cysteine rich domain containing 1)
- HOXA1 (homeobox A1)
- KCNQ1 (potassium voltage-gated channel subfamily Q member 1)
- LRP2 (LDL receptor related protein 2)
- MIR455 (microRNA 455)
- MYO7A (myosin VIIA)
- NPR2 (natriuretic peptide receptor 2)
- OTOS (otospiralin)
- P2RX2 (purinergic receptor P2X 2)
- ROR1 (receptor tyrosine kinase like orphan receptor 1)
- SLC52A3 (solute carrier family 52 member 3)
- TECTA (tectorin alpha)
- TMEM63B (transmembrane protein 63B)
- TSPEAR (thrombospondin type laminin G domain and EAR repeats)
- USH2A (usherin)
- WFS1 (wolframin ER transmembrane glycoprotein)

Genes annotated directly: involved in, IBA; IEA (11):
- ADGRV1 (adhesion G protein-coupled receptor V1)
- CLRN1 (clarin 1)
- HOMER2 (homer scaffolding protein 2)
- MYO1A (myosin IA)
- MYO3A (myosin IIIA)
- MYO3B (myosin IIIB)
- SLC26A5 (solute carrier family 26 member 5)
- TMPRSS3 (transmembrane serine protease 3)
- USH1C (USH1 protein network component harmonin)
- USH1G (USH1 protein network component sans)
- WHRN (whirlin)

Genes annotated directly: involved in, IBA (12):
PDZD7, TMIE, CABP4, COCH, OTOF, LRIG1, USP53, LHFPL5, LHFPL4, LHFPL3, LRIG2, LOXHD1

Complexes and other annotated entities (2):
- Gga-Mir-455-v1_pre stem-loop: involved in, IEA
- Gga-Mir-455-v2_pre stem-loop: involved in, IEA

Further genes annotated to more specific terms (5):
- TMC1 (transmembrane channel like 1)
- PTPRQ (protein tyrosine phosphatase, receptor type Q)
- CHRNA10 (cholinergic receptor, nicotinic, alpha 10 (neuronal))
- TMC2 (transmembrane channel like 2)
- KIT (KIT proto-oncogene, receptor tyrosine kinase)

GO term: sensory perception of sound
The series of events required for an organism to receive an auditory stimulus, convert it to a molecular signal, and recognize and characterize the signal. Sonic stimuli are detected in the form of vibrations and are processed to form a sound.
Identifier: GO:0007605
Synonyms: hearing; perception of sound
Parent terms: is a sensory perception of mechanical stimulus
Child terms with annotated genes: detection of mechanical stimulus involved in sensory perception of sound (7)
